# hypertrophic cardiomyopathy 17

Organism: Caenorhabditis elegans
Source: Alliance of Genome Resources disease annotations
Evidence codes: IEA electronic annotation

A familial hypertrophic cardiomyopathy that has material basis in heterozygous mutation in the junctophilin gene (JPH2) on chromosome 20q12.

Associated genes (1):
- jph-1 (Junctophilin-1): implicated via orthology, IEA based on JPH2 (Hsa)

Identifier: DOID:0110323
Synonyms: cardiomyopathy familial hypertrophic 17; CMH17
Parent terms: is a familial hypertrophic cardiomyopathy
